Relations of Homo sapiens MFSD9 in MSigDB transcription factor motif sets, through Pathway Commons

MFSD9 has its expression controlled by ELK1; NRF1.